Organism: Mus musculus
Source: miEAA, miRWalk GO mature

microRNAs (11):
- mmu-miR-17-5p
- mmu-miR-150-5p
- mmu-mir-483
- mmu-miR-31-5p
- mmu-miR-425-5p
- mmu-miR-125b-5p
- mmu-miR-758-3p
- mmu-miR-351-5p
- mmu-miR-142a-3p
- mmu-miR-223-3p
- mmu-miR-298-5p

microRNA set: GO0060664 epithelial cell proliferation involved in salivary gland morphogenesis
